# photoreceptor cell maintenance

Organism: Sus scrofa
Source: Gene Ontology annotations
Aspect: biological process
Evidence codes: IBA biological aspect of ancestor; IEA electronic annotation; ISS sequence or structural similarity

Any process preventing the degeneration of the photoreceptor, a specialized cell type that is sensitive to light.

Genes annotated directly (6):
- BBS12 (Bardet-Biedl syndrome 12): involved in, IBA
- DCLK2 (doublecortin like kinase 2): involved in, IBA
- DRAM2 (DNA damage regulated autophagy modulator 2): involved in, IBA; IEA
- RP1: involved in, IBA; IEA
- SLC2A1 (solute carrier family 2 member 1): involved in, ISS; IEA
- SPATA7 (spermatogenesis associated 7): involved in, IBA

Genes annotated directly: involved in, IEA (14):
ADGRV1 BBS1 BBS10 CDHR1 CIB2 CLRN1 CRB2 IQCB1 NPHP3 NXNL1 NXNL2 PROM1 USH1G USP45

Identifier: GO:0045494
Parent terms: is a multicellular organismal process; part of retina homeostasis
